# ZNF121 (zinc finger protein 121)

Organism: Homo sapiens
Source: ChEA3 tissue library, circulatory
Content: genes co-expressed with the factor in samples of this tissue

Co-expressed genes (300):
ZBTB8B, RAB12, TRIM72, PRRG3, ZNF268, MARVELD2, GPM6A, CEP43, CTD-2521M24.4, ONECUT3, CHST5, MEFV, CNR2, EFNA5, MACC1, CYP3A5, EML6, LGI1, SOX11, SPATA17, CDKL1, ST8SIA1, LYPD5, MARVELD3, CA5A,
ME2, ZNG1C, CYP1A2, SKIDA1, CADM1, GCNT3, CHDH, MOGAT3, FAM186A, KCNJ14, RP11-10O17.1, VDAC1P8, BMPR1B, MYO15A, BCL11A, AC000367.1, GSTO2, RPS6KA6, CFAP251, RP5-1198O20.5, MLLT3, TMEM68, CHST12, ALG14, SLC36A2,
KLRK1, PAQR8, ZNF835, ZNF333, PCDHB1, NABP1, LRRC19, PLEKHS1, PHACTR1, SLC25A45, PXYLP1, RSKR, RP11-484L7.1, ZNF284, C1orf167, RP11-231P20.2, KCNG4, ADD2, ZNF385C, TTC22, ANKS1B, KB-1980E6.2, RP11-617J18.1, GSDMA, EFCAB11,
PLA2G4D, ZNF114, DDX25, CNDP1, ADGRD2, CCNB3P1, ETFBKMT, AC002429.5, RIC8B, GIPR, PLEKHA3, GPR157, BACH2, ANKS4B, IBA57, SCYL3, MTHFD2P1, ZNF99, ACVR2B, KCNJ15, RP11-15G8.1, RP11-503N18.5, GPR35, ZBTB8A, FFAR2,
AICDA, BTN3A2, UQCRHL, CNNM2, AC010287.1, PHACTR3, CTC-479C5.12, SLITRK5, IZUMO1, PDZD7, RO60, ABHD1, PTAFR, DCLRE1C, RP11-762H8.2, PAN3, LCMT2, KLLN, BCL2L14, PLD5, THRB, TTYH1, RNF157, AP1M1, CEPT1,
CCT6B, ARHGEF26, TLR10, MOBP, RP11-111M22.2, PER2, MARCHF6, ANKRD22, HNF4A, NCMAP, FZD5, CRPPA, GEMIN6, RP4-701O16.5, C10orf67, CNEP1R1, SENP7, GAN, LIN52, RIC3, RP13-93L13.2, AP003068.18, DCD, PPIL6, BCDIN3D,
EIF4E, KLHL35, RP11-358L22.2, IGHVII-20-3, CCDC170, BCORP1, PGBD4, RP11-113I24.1, FBXO48, MTR, RASSF6, SYT14, LDLRAD1, KCNT1, ELAVL3, ZNF662, RP5-994D16.11, AC007040.11, PATJ, GBP1P1, RP11-38O23.4, CELF5, RP11-286N22.8, ZNF396, C2orf68,
SCIN, TTPA, CCDC158, FAM76A, PDGFA, ITPRIPL1, CICP27, SLC35F1, FAM124A, CFAP68, FCRL2, CTSW, UNGP1, AMER3, CRIPT, IQCN, AC013474.4, C12orf60, HOMER2, LLNLF-187D8.1, BTBD7P1, SLC24A2, ZNF688, ZNF280B, SEPTIN14,
TAT, DCAF4L1, SULT1A1, PLA2G2D, SRARP, RPSAP36, OR51E2, POU2F3, RP11-629F19.1, ZNF462, RP1-296G17.3, MIX23, RIPPLY3, CXCL14, SIX3, VWA5B1, TMEM266, SUMO4, SLC15A1, SLITRK2, LILRA5, ZNF713, PGBD5, EIF3EP2, ARID3A,
BSND, AC006509.7, NAALADL2, ECT2L, SLC25A48, RP11-687F6.4, ATAD3C, RP11-154D6.2, UBTFL11, KLK11, TTC39C, ABHD18, CTD-2369P2.10, RP11-480I12.9, TOGARAM2, LUZP2, TSLIG3C, PCNX2, FAR2P1, CRB1, APOOL, GPM6B, MIXL1, PTGES3L, OR9Q1,
CAPN12, MYO3B, NUGGC, SLC3A1, CPEB1, GON4L, ADAM29, SLC60A2P1, MARCKSL1P2, SLC7A9, METTL2A, GJD2, GGT6, CIROZ, TRAPPC2, SLC5A5, PAQR7, STPG1, NOG, STK31, RP11-492D6.3, DLX6, RP5-928E24.4, SLC17A8, EEF1A1P31,
ZNF66, LYPD4, CA6, NPAS3, PSPN, SENP5, CEACAM8, TPM4P1, SYT12, RP11-354K4.1, EYA1, MS4A10, RP11-382D8.5, PCDHA5, RP11-209M4.1, CACNA1A, G6PC2, ANKRD45, UBTFL9, SOCS2, C3orf70, Z97634.3, RP11-34P1.1, NEK8, GCM1
